# PD230350

Organism: Homo sapiens
Source: Probes & Drugs

Targets (13):
- CYP2C19 (cytochrome P450 family 2 subfamily C member 19): biochemical pActivity 5.3
- ALDH1A1 (aldehyde dehydrogenase 1 family member A1): biochemical pActivity 4.6
- FTL (ferritin light chain): biochemical pActivity 4.45
- FFP: biochemical pActivity 4.35
- PTPN11 (protein tyrosine phosphatase non-receptor type 11): biochemical pActivity 4.95
- TGR: biochemical pActivity 4.45
- CYP3A4 (cytochrome P450 family 3 subfamily A member 4): biochemical pActivity 4.95
- TSHR (thyroid stimulating hormone receptor): biochemical pActivity 5.0
- HPGD (15-hydroxyprostaglandin dehydrogenase): biochemical pActivity 4.8
- HSD17B10 (hydroxysteroid 17-beta dehydrogenase 10): biochemical pActivity 4.5
- CYP2C9 (cytochrome P450 family 2 subfamily C member 9): biochemical pActivity 5.75
- GAA (alpha glucosidase): biochemical pActivity 4.3
- POLB (DNA polymerase beta): biochemical pActivity 4.05
